# peripheral nervous system neuron development (GO:0048935)

Organism: Mus musculus
Source: miEAA, GO Annotations indirect mature

microRNAs (37):
mmu-miR-466l-5p, mmu-miR-3473c, mmu-miR-292a-5p, mmu-miR-202-5p, mmu-miR-1a-3p, mmu-miR-324-3p, mmu-miR-376b-3p, mmu-miR-466i-5p, mmu-miR-421-3p, mmu-miR-10b-5p, mmu-miR-3971, mmu-miR-1198-5p, mmu-miR-466a-5p, mmu-miR-181a-5p, mmu-miR-126a-5p, mmu-miR-3092-3p, mmu-miR-466d-5p, mmu-miR-204-5p, mmu-miR-511-3p, mmu-miR-692, mmu-miR-15a-5p, mmu-miR-149-5p, mmu-miR-223-3p, mmu-miR-340-5p, mmu-miR-466k,
mmu-miR-7b-5p, mmu-miR-495-3p, mmu-miR-1187, mmu-miR-466e-5p, mmu-miR-1192, mmu-miR-363-3p, mmu-miR-466p-5p, mmu-miR-218-5p, mmu-miR-343, mmu-miR-290a-5p, mmu-miR-124-5p, mmu-miR-335-3p
